Organism: Aspergillus nidulans FGSC A4
Source: Gene Ontology annotations
Aspect: biological process
Evidence codes: IEA electronic annotation

Genes annotated directly (1):
- hulA: involved in, IEA

GO term: regulation of tRNA export from nucleus
Any process that modulates the frequency, rate or extent of tRNA export from nucleus.
Identifier: GO:2000238
Synonyms: regulation of tRNA export from cell nucleus; regulation of tRNA export out of nucleus; regulation of tRNA transport from nucleus to cytoplasm; regulation of tRNA-nucleus export
Parent terms: is a regulation of RNA export from nucleus; is a regulation of ribonucleoprotein complex localization
Regulates: regulates tRNA export from nucleus
